Organism: Homo sapiens
Source: Gene Ontology annotations
Aspect: molecular function
Evidence codes: IBA biological aspect of ancestor; IDA direct assay; IEA electronic annotation; IMP mutant phenotype

Genes annotated directly (1):
- ALDH18A1 (aldehyde dehydrogenase 18 family member A1): enables, IDA PMID:11092761; IMP PMID:26297558; IEA; IBA

GO term: glutamate-5-semialdehyde dehydrogenase (NADP+) activity
Catalysis of the reaction: L-glutamate 5-semialdehyde + NADP+ + phosphate = L-glutamyl 5-phosphate + H+ + NADPH.
Identifier: GO:0004350
Synonyms: glutamate-phosphate reductase activity; glutamylphosphate reductase activity
Parent terms: is a oxidoreductase activity, acting on the aldehyde or oxo group of donors, NAD or NADP as acceptor
